clcn7
Homo sapiens, Harmonizome dataset GeneRIF Biological Term Annotations

chloride channel, voltage-sensitive 7. The product of this gene belongs to the CLC chloride channel family of proteins. Chloride channels play important roles in the plasma membrane and in intracellular organelles. This gene encodes chloride channel 7. Defects in this gene are the cause of osteopetrosis autosomal recessive type 4 (OPTB4), also called infantile malignant osteopetrosis type 2 as well as the cause of autosomal dominant osteopetrosis type 2 (OPTA2), also called autosomal dominant Albers-Schonberg disease or marble disease autosoml dominant. Osteopetrosis is a rare genetic disease characterized by abnormally dense bone, due to defective resorption of immature bone. OPTA2 is the most common form of osteopetrosis, occurring in adolescence or adulthood. [provided by RefSeq, Jul 2008] (NCBI Entrez Gene Database, 1186)

Set type: biological term
Association: gene-biological term associations from literature-supported statements describing functions of genes
Measurement: association by literature curation

Genes (8):
- CLCN7 (Cl-/H+ antiporter 7)
- GOT1 (glutamic-oxaloacetic transaminase 1)
- LDHB (lactate dehydrogenase B)
- LDHC (lactate dehydrogenase C)
- LDHD (lactate dehydrogenase D)
- OSTM1 (osteoclastogenesis associated transmembrane protein 1)
- TCIRG1 (T cell immune regulator 1, ATPase H+ transporting V0 subunit a3)
- TNFRSF11A (TNF receptor superfamily member 11a)
